# Qk

Organism: Mus musculus
Source: miEAA, miRTarBase mature

microRNAs (19):
mmu-miR-370-3p mmu-miR-199b-3p mmu-miR-26a-5p mmu-miR-3572-3p mmu-miR-758-3p mmu-miR-297a-5p mmu-miR-30e-5p mmu-miR-190a-5p mmu-miR-741-3p mmu-miR-5101 mmu-miR-181a-5p mmu-miR-340-5p mmu-miR-200a-3p mmu-miR-3074-5p mmu-miR-706 mmu-miR-425-5p mmu-miR-199a-3p mmu-miR-141-3p mmu-miR-15a-5p
